regulation of coenzyme A biosynthetic process
Arabidopsis thaliana, Gene Ontology annotations

Any process that modulates the frequency, rate or extent of the chemical reactions and pathways involving coenzyme A.

Identifier: GO:0080020
Parent terms: is a regulation of biosynthetic process; is a regulation of nucleobase-containing compound metabolic process; is a regulation of sulfur metabolic process; is a regulation of phosphorus metabolic process; is a regulation of small molecule metabolic process
Regulates: regulates coenzyme A biosynthetic process
Aspect: biological process
Evidence codes: IMP mutant phenotype

Genes annotated directly (1):
- COAD (4-phosphopantetheine adenylyltransferase): acts upstream of or within, IMP PMID:18621975
